Organism: Caenorhabditis elegans
Source: Gene Ontology annotations
Aspect: biological process
Evidence codes: IGI genetic interaction; IMP mutant phenotype

Genes annotated directly (2):
- piki-1 (Phosphatidylinositol 3-kinase piki-1): involved in, IGI with vps-34 PMID:19816564; IMP PMID:19816564
- tat-1 (Phospholipid-transporting ATPase tat-1): involved in, IMP PMID:17540571

Further genes annotated to more specific terms (14):
ced-1, ced-7, ced-2, ced-6, mom-5, abi-1, vps-34, ced-12, ced-10, nrf-5, gsk-3, stim-1, jph-1, pat-2

GO term: positive regulation of phagocytosis, engulfment
Any process that activates or increases the frequency, rate or extent of the internalization of bacteria, immune complexes and other particulate matter or of an apoptotic cell by phagocytosis.
Identifier: GO:0060100
Parent terms: is a positive regulation of phagocytosis; is a regulation of phagocytosis, engulfment; is a positive regulation of membrane invagination
Regulates: positively regulates phagocytosis, engulfment
Child terms with annotated genes: positive regulation of engulfment of apoptotic cell (14)
